Organism: Homo sapiens
Source: Gene Ontology annotations
Aspect: molecular function
Evidence codes: IBA biological aspect of ancestor; IDA direct assay; IEA electronic annotation; IMP mutant phenotype; ISS sequence or structural similarity

Genes annotated directly (4):
- BCAM (basal cell adhesion molecule (Lutheran blood group)): enables, IDA (part of cell adhesion; has input LAMA5) PMID:15975931; IMP PMID:16236823; IBA; IEA
- DAG1 (dystroglycan 1): enables, ISS (part of negative regulation of muscle cell apoptotic process; part of positive regulation of phosphatidylinositol 3-kinase/protein kinase B signal transduction; occurs in myotube; occurs in extracellular matrix); ISS (part of positive regulation of Rac protein signal transduction); ISS (part of positive regulation of skeletal muscle acetylcholine-gated channel clustering; occurs in extracellular matrix); ISS; 2 more
- RPSA (ribosomal protein SA): enables, IEA
- RPSA2 (ribosomal protein SA 2): enables, IEA

GO term: laminin receptor activity
Combining with a laminin, a glycoprotein that constitutes the majority of proteins in the basement membrane, to initiate a change in cell activity.
Identifier: GO:0005055
Parent terms: is a cell adhesion mediator activity
